GO term: N-hydroxyarylamine O-acetyltransferase activity
Species: Macaca mulatta
Database: Gene Ontology annotations
Description: Catalysis of the reaction: acetyl-CoA + an N-hydroxyarylamine = CoA + an N-acetoxyarylamine.
Identifier: GO:0046990
Parent terms: is a O-acetyltransferase activity
Aspect: molecular function
Evidence codes: IEA electronic annotation; ISS sequence or structural similarity

Genes annotated directly (2):
- NAT1 (N-acetyltransferase 1): enables, IEA
- NAT2 (N-acetyltransferase 2): enables, IEA; ISS
